Organism: Homo sapiens
Source: Enrichr library Jensen TISSUES
Set type: genes or proteins expressed in a tissue or cell type
Resource: http://tissues.jensenlab.org/

Genes (22):
A2M ALB BPIFA1 C2CD4B CCL11 CD79A CMTR1 CXCL8 HRH1 IL13 IL4 IL5 KNG1 LYZ MPO NPL RNASE2 RNASE3 SCGB1A1 SETD9 SLPI TNF

Gene set: Nasal_lavage_fluid
